Rpd3L-Expanded complex
Drosophila melanogaster, Gene Ontology annotations

A protein complex that contains a histone deacetylase and is part of the chromatin remodeling machinery. In Saccharomyces cerevisiae this complex contains the Rpd3p, Sin3p, Ume1p, Pho23p, Sap30p, Sds3p, Cti6p, Rxt2p, Rxt3p, Dep1p, Ume6p, Ash1p, Dot6p, Snt1, Sif2p, Set3p, Hos2p, Tos4p and Tod6p proteins.

Identifier: GO:0070210
Synonyms: Clr6-LE complex
Parent terms: is a histone deacetylase complex; part of nuclear chromosome; part of chromatin
Aspect: cellular component
Evidence codes: IBA biological aspect of ancestor

Genes annotated directly (1):
- upSET (upSET): part of, IBA
